# arrested T cell differentiation

Organism: Rattus norvegicus
Source: Rat Genome Database, Mammalian Phenotype annotations

failure of T cell formation to proceed past a defined stage

Genes whose perturbation gives this phenotype (1):
- Pon1 (paraoxonase 1): PMID:30262871

Identifier: MP:0001825
Synonyms: arrested T cell development; arrested T-cell development
Parent terms: is a abnormal T cell differentiation
